# carbamoyl-phosphate synthase (glutamine-hydrolyzing) activity

Organism: Candida albicans SC5314
Source: Gene Ontology annotations
Aspect: molecular function
Evidence codes: IBA biological aspect of ancestor

Catalysis of the reaction: hydrogencarbonate + L-glutamine + 2 ATP + H2O = carbamoyl phosphate + L-glutamate + 2 ADP + phosphate + 2 H+.

Genes annotated directly (2):
- CPA1 (carbamoyl-phosphate synthase (glutamine-hydrolyzing)): contributes to, IBA
- URA2 (bifunctional carbamoylphosphate synthetase/aspartate transcarbamylase): contributes to, IBA

Identifier: GO:0004088
Synonyms: carbamoyl phosphate synthase (glutamine-hydrolyzing) activity
Parent terms: is a carbon-nitrogen ligase activity, with glutamine as amido-N-donor
